microRNA set: mitotic spindle pole (GO:0097431)
Species: Mus musculus
Database: miEAA, GO Annotations indirect mature

microRNAs (44):
- mmu-miR-101a-3p
- mmu-miR-101b-3p
- mmu-miR-124-3p
- mmu-miR-129-1-3p
- mmu-miR-129-2-3p
- mmu-miR-136-5p
- mmu-miR-144-3p
- mmu-miR-149-5p
- mmu-miR-15a-5p
- mmu-miR-17-5p
- mmu-miR-181a-5p
- mmu-miR-1946a
- mmu-miR-1946b
- mmu-miR-19a-3p
- mmu-miR-19b-3p
- mmu-miR-204-5p
- mmu-miR-24-3p
- mmu-miR-26a-5p
- mmu-miR-297a-5p
- mmu-miR-298-5p
- mmu-miR-324-3p
- mmu-miR-340-5p
- mmu-miR-34a-5p
- mmu-miR-34b-5p
- mmu-miR-34c-5p
- mmu-miR-363-5p
- mmu-miR-449a-5p
- mmu-miR-449b
- mmu-miR-449c-5p
- mmu-miR-451a
- mmu-miR-466d-5p
- mmu-miR-466i-5p
- mmu-miR-466k
- mmu-miR-466l-5p
- mmu-miR-466n-5p
- mmu-miR-5101
- mmu-miR-539-5p
- mmu-miR-546
- mmu-miR-592-5p
- mmu-miR-669n
- mmu-miR-706
- mmu-miR-709
- mmu-miR-7b-5p
- mmu-miR-9-5p
